Organism: Mus musculus
Source: miEAA, miRPathDB GO Cellular component mature

microRNAs (1):
mmu-miR-3964

microRNA set: transport vesicle membrane
